Organism: Drosophila melanogaster
Source: singleCellBase
Tissue: Eye

Markers, PMID 32431014 (10):
twit egr CG31176 gua CG11382 ro CG9150 superdeath peo gl

Cell type: Early photoreceptors, Eye
Papers: Identification of genomic enhancers through spatial integration of single-cell transcriptomics and epigenomics
